GO term: saccharopine dehydrogenase (NAD+, L-lysine-forming) activity
Species: Candida albicans SC5314
Database: Gene Ontology annotations
Description: Catalysis of the reaction: L-saccharopine + H2O + NAD+ = 2-oxoglutarate + L-lysine + H+ + NADH.
Identifier: GO:0004754
Parent terms: is a saccharopine dehydrogenase activity
Aspect: molecular function
Evidence codes: IDA direct assay; IGI genetic interaction; IMP mutant phenotype

Genes annotated directly (1):
- LYS1 (saccharopine dehydrogenase (NAD+, L-lysine-forming)): enables, IGI with SGD:S000001473 PMID:1429460; IGI with SGD:S000001473 PMID:7927784; IMP PMID:1429460; IMP PMID:16292576; 1 more
